Set: abnormal thymus medulla morphology
Species: Mus musculus (genes given as human orthologs)
Database: Harmonizome dataset MPO Gene-Phenotype Associations
Description: any structural anomaly of the inner area of thymus lobules (Mammalian Phenotype Ontology, MP_0002375)
Link: http://www.informatics.jax.org/searches/Phat.cgi?id=MP:0002375
Set type: phenotype
Association: gene-phenotype associations from phenotyping studies of knockout mice
Measurement: association by various assays depending on phenotype

Genes (27):
AIRE, ATCAY, BCL11B, CACYBP, CCR7, CD247, CSF1, FAS, FOXN1, HIVEP2, IKZF1, ITPKB, JAG2, JAK3, LTA, LTBR, MAP3K14, PIP, RAG2, RASSF5, RELB, RUNX1, SGPL1, TESPA1, THEMIS,
TWIST2, ZFP36
